cell-cell signaling involved in cardiac conduction (GO:0086019)
Mus musculus, miEAA, GO Annotations indirect mature

microRNAs (7):
- mmu-miR-3971
- mmu-miR-3473c
- mmu-miR-330-5p
- mmu-miR-1894-5p
- mmu-miR-34b-3p
- mmu-miR-326-3p
- mmu-miR-760-5p
